microRNA set: Abca1
Species: Mus musculus
Database: miEAA, NPInter mature

microRNAs (41):
- mmu-miR-106a-5p
- mmu-miR-106b-3p
- mmu-miR-130a-3p
- mmu-miR-130b-3p
- mmu-miR-130c
- mmu-miR-142a-3p
- mmu-miR-145a-3p
- mmu-miR-145b
- mmu-miR-148a-3p
- mmu-miR-148b-3p
- mmu-miR-152-3p
- mmu-miR-17-3p
- mmu-miR-1971
- mmu-miR-1981-5p
- mmu-miR-199a-3p
- mmu-miR-199b-3p
- mmu-miR-19a-3p
- mmu-miR-19b-3p
- mmu-miR-1a-3p
- mmu-miR-206-3p
- mmu-miR-20a-3p
- mmu-miR-20b-3p
- mmu-miR-216a-5p
- mmu-miR-223-3p
- mmu-miR-291a-3p
- mmu-miR-294-3p
- mmu-miR-295-3p
- mmu-miR-301a-3p
- mmu-miR-301b-3p
- mmu-miR-302a-3p
- mmu-miR-302b-3p
- mmu-miR-302c-3p
- mmu-miR-302d-3p
- mmu-miR-466g
- mmu-miR-6341
- mmu-miR-6349
- mmu-miR-6382
- mmu-miR-6383
- mmu-miR-6389
- mmu-miR-721
- mmu-miR-93-3p
